Organism: Homo sapiens
Source: Harmonizome dataset TargetScan Predicted Nonconserved microRNA Targets
Set type: microRNA
Association: target gene-microRNA associations predicted using nonconserved miRNA seed sequences
Measurement: association by computational motif search

Genes (497):
DAZ4, CREM, GAB3, AGR2, NUP43, IARS1, PCK2, ZNF543, ZBTB8A, PAPSS1, ZNF441, DAZ1, LRRC10, TPMT, DAZ2, DAZ3, MAP3K5, ACYP2, EPGN, MIMS2, PHF6, KIR3DS1, IGSF10, DLAT, PSMA7,
SHC4, INHBA, ZNF121, HDX, DCAF1, RASSF2, KMT2E, OSBPL8, MARCHF7, PYROXD1, DSG3, ANKRD13C, KCMF1, ZNF587B, CSRP2, POC1B-GALNT4, SNTN, STAU2, KIR2DS4, KIR3DL1, SORBS1, KIR3DL2, SLC2A8, PLEKHH1, ELAC1,
KIR2DL3, SIN3A, MYLK3, MTX1, KIR2DL1, PNLIPRP3, KIR2DL5A, FABP2, GALNT4, KIR2DL4, JMJD1C, RNF7, KIR2DS5, SLC25A36, KIR2DS2, MCTP1, QTRT2, KIR3DL3, KIR2DL2, OTUD3, SIVA1, ZFYVE9, L3MBTL4, TMEM65, MINPP1,
SLC5A9, KRTAP5-8, FBXL7, CDH12, ST6GAL1, ZNF135, EGFLAM, MAP4K3, AKR7A2, UROS, CD24, KIR2DL5B, SCN5A, PPP1R12B, CHST4, RNF149, PTGFR, CA3, ZNF610, ZNF599, GPR137C, NETO1, EPHA4, MEAK7, NMUR1,
CHRNG, STK40, AIDA, RARRES1, LANCL2, ADAMTS18, FUT9, ABCC1, CST5, KAT2B, TMEM18, TMEM52B, MMACHC, KCNT1, HERC4, BUB1, VWA2, ASXL2, ZNF80, AKAP19, PROZ, MASP1, MTRNR2L4, SLC4A7, BLTP2,
RPTN, PGAM4, CEACAM7, RPL23A, PNMA1, GSTT1, KLHL24, BRIP1, TOR1AIP2, CT45A5, SYT13, ALDH9A1, KRT222, JPT1, TSHZ2, CTHRC1, C7orf33, ICAM1, RALGAPB, HAUS5, SYCE2, MMP8, NCBP2, PAX4, ZNF587,
APTX, TFPI, STAG3L1, VPS41, ALG2, LDLRAD3, ANKDD1A, PLEKHG7, APRT, ZNF425, FBXW8, SRPK1, TMEM132E, CCL11, ZNF559, RUBCN, CSRNP2, TRIM50, GCDH, RTL8B, CA12, RND2, CLU, ELOVL1, PKHD1L1,
CST2, CSGALNACT1, RMND5A, VDAC3, HTR2A, TWSG1, CFTR, SHB, TNFSF15, PADI1, MAPRE1, TJP2, C16orf82, PPP4R4, RBP2, PNKD, ITGB1BP1, NTRK2, BEST3, SLC6A16, TCEANC2, APPL2, COL6A6, ASB4, AK1,
SATB1, LSM4, NCOA4, ANKIB1, MYCBP2, STXBP1, LRRN4, AZI2, BTNL9, RFX5, DAG1, KLF6, PDE5A, RBPMS, DTNA, ZNF492, IL20RB, CYSLTR2, MET, TUBB2A, CTSL, ABI3BP, SHOC2, EZH1, ARHGAP23,
PLCL1, DOCK5, ASB16, TMEM14A, NCF2, ZKSCAN5, SOX10, ARID1B, GPR39, PLXNB1, NPRL3, ZNF98, TXN2, ARSJ, SYT1, PTPDC1, CEP126, TTC7B, ANKRD40, STEEP1, MED15, ADAMTSL3, CRBN, SYNGAP1, NFYA,
TSPAN9, CYP39A1, WFS1, TTLL7, RAPGEF5, TMEM200B, DHX34, BDH2, DCAF8L1, ANK3, UBXN4, DNAH7, SGCG, ATP6V1A, CADPS, RFX2, NECAB2, MED23, MTMR7, TWF1, POLA1, TBCC, IKZF4, SLC8A1, TPK1,
MSRB1, GOSR2, IPO7, FAR1, IPO8, FRG2, MPC2, FREM2, ZNF560, ALS2, CIMIP2A, HHIPL2, PPP1R3B, CEP170B, ZNF439, MAGEB3, CCR1, TMEM215, OPTC, XPOT, TSPYL1, SLCO3A1, BMP3, AKR7L, ZNF776,
ARMC10, MCC, GTF2F1, ADCK1, KLF4, SH3GL3, FAXC, CSNK2A1, PIRT, SLC1A1, RERE, ANTXR1, ZNF558, CXCL16, LRRC4, SEC62, METTL8, ZNF329, CASP10, NIBAN2, AKR1C2, ZNF780A, HUS1, GPATCH8, TMPRSS4,
TENT5B, SOX6, NFATC4, PCM1, GPN1, TM9SF3, CDHR1, REEP5, FIBIN, CIMAP3, HMBOX1, SPATA2, PLA2G1B, DCLK1, HBS1L, ITPR2, MANBAL, WDR45B, PELO, FUT6, UCP3, RBM33, KCNA5, TRIM5, SDAD1,
GAD1, TNFSF10, KLK3, ABCG2, ZNF701, SART3, SLC9A2, CDX1, PPP2R5A, FUT3, CTNNA3, NHP2, CAST, ZNF816-ZNF321P, FBXO30, GPBP1, FOXD4L4, HECA, TAC4, TMED5, ITSN1, PPP2R3A, ALKBH1, MATCAP1, ZNF468,
SMYD1, OSTM1, NF2, EPB41L5, TTC28, LHFPL5, STRA6, FOXD4L5, HNF1B, TIMM10, BAG1, ZNF547, NAALADL2, FGFBP2, PCSK6, OMD, KLHL4, SETX, MAP3K14, TXNRD3, PDHX, TSEN34, FBXW10B, NUP210, IFRD1,
CSF2, CNTF, MOB3A, LUC7L3, BPIFC, COL4A2, ZNF611, ZNF285, MAP2, NUDT19, PITX2, PTK7, CAP1, RUNDC3A, ZNF761, IGHMBP2, HLA-C, FUT5, NECAP2, MRAP2, CLVS1, PSG4, NPLOC4, CAMSAP2, FDXACB1,
RAD51, ZNF763, GCOM1, IMPG2, TANGO6, TJP1, CALCOCO1, ZNF844, TTC19, CRY2, PDE3B, CACNB4, USP12, POPDC1, RO60, PSG1, RNF207, GAREM1, CDKN2A, ASCL4, RCOR3, CLEC2A, BAIAP2, LIX1, ZNF563,
STIL, ZNF12, SLC46A3, ZNF215, DMTF1, AQP9, CHAF1B, PTPRC, HEYL, NT5DC1, BCAS4, RAB11FIP4, SAP30L, AIF1L, BEND7, ZNF814, ADCY9, SCAPER, TMEM231, SIGLEC9, ATXN7L1, PSG7, SH3PXD2A, ACAP3, RIGI,
ACVR1, ADI1, RASGEF1A, PRKX, SLC26A2, ZNF562, CAND1, DOP1A, SLC10A7, BCKDHB, HPD, SLC13A1, ZNF33B, PLCB4, GLUD1, ZNF700, SLC22A23, CNOT8, MYOCD, KCNE1, OPHN1, CXCR5

Gene set: hsa-miR-4302
Link: http://www.targetscan.org/cgi-bin/targetscan/vert_70/targetscan.cgi?mirg=hsa-miR-4302
